GO term: hydroxyacylglutathione hydrolase activity
Species: Candida albicans SC5314
Database: Gene Ontology annotations
Description: Catalysis of the reaction: an S-(2-hydroxyacyl)glutathione + H2O = a 2-hydroxy carboxylate + glutathione + H+.
Identifier: GO:0004416
Parent terms: is a thiolester hydrolase activity
Aspect: molecular function
Evidence codes: IBA biological aspect of ancestor

Genes annotated directly (1):
- GLO2 (hydroxyacylglutathione hydrolase): enables, IBA
